Set: Bone Marrow Diseases
Species: Homo sapiens
Database: Harmonizome dataset CTD Gene-Disease Associations
Link: http://ctdbase.org/detail.go?type=disease&acc=MESH:D001855
Set type: disease
Association: gene-disease associations by manual literature curation
Measurement: association by literature curation

Genes (1332):
NQO2 TINF2 CASP3 BCL2 TP53 CDKN1A IL6 BAX MYC CASP8 CAT CASP9 ABCB1 TNF H2AX TOP2A FAS PARP1 ABCC1 GADD45A GSTP1 IL1B MPO CCNB1 TFAP2A
BCL2L1 SOD2 CYP3A4 GSTM1 ERBB2 CDK2 RELA DDIT3 ABCG2 TGFB1 NOS2 BTG2 MGMT CDKN1B JUN BBC3 FOS TYMP CXCL8 IL4 AKT1 IL1A BIRC5 CASP7 F3
PTGS2 CYP1A1 ALB CCL2 NQO1 PPARG COL1A1 RAD51 VCAM1 ABCC2 TNFRSF10B RB1 XIAP MDM2 TYMS IFNG PRC1 CCNA2 NR3C1 HMOX1 PTEN CHEK1 DKK1 CD44 TNFAIP3
CASP6 TNNI3 CDK1 PCNA CYP1A2 TNFSF10 CCNG1 VEGFA RRM2 CCND1 BIRC3 TP53I3 NFKBIA ATF3 CSF2 BAD ABCC3 IGFBP4 VIM BDNF SPARC FGF2 FASLG CYCS CYP2E1
MMP3 NFE2L2 ALDH1A1 CXCL12 TNFRSF11B APAF1 BID FHL1 CCND3 HBB CDC6 EDNRB CITED2 IL10 ERBB4 TAP1 PPP3CA EIF4EBP1 CDKN2A CDA KITLG ISG15 EGFR CCND2 ARL6IP5
SRGN CLU MCL1 MAPK3 STAT3 CDC25A MMP9 BTG3 RGS2 HSPB1 EPO ALDH3A1 DCN THBS1 CCNE1 TNFSF9 S100P IGFBP3 TERT TFPI2 EGF BIRC2 CDKN3 SLC22A5 CCNG2
CFLAR ALAS2 TFPI CCN1 KRT8 SRXN1 GSTT1 EPHX1 SOCS1 ICAM1 BTG1 PPP1R15A NFIB INSIG1 DKK3 HSPA8 BAK1 VDR ALPL WNT5A VCAN NRP1 UBE2C DPYD SGK1
SDC1 AKAP12 CXCR4 MAPK8 MAPK1 MTHFD2 CDKN1C GJA1 E2F1 GPX1 LCN2 ATF4 CEBPB ATM EGR1 DUSP2 BMP4 MYB TOP2B DHFR DDIT4 EGR2 GSK3B ODC1 TRIM2
CHI3L1 CTNNB1 KLF6 IGFBP5 DUSP1 S100A9 SPON1 PPM1D EDN1 SPP1 AIFM1 FYN HSPA1A CDH1 AKT2 PRKCD CP PIGA GAS1 CASP1 IGF1 SLC22A7 SOD1 RRM2B POR
PLAU PLA2G4A TNFSF11 OGG1 ABCC4 IFITM1 KIT S100A8 ANKRD1 MMP16 ACKR3 MAPK9 PMP22 CSF1 KRT18 APEX1 ID3 LHX2 MAP2K6 FBLN1 SLC16A3 GADD45B MT1E MCAM SERPINB2
ANGPT1 PLK1 TNC UNG KLF13 FAM171A1 FSHB MAPK14 POSTN ANXA1 IL23A GSR FANCC CD34 ZFP36L1 HSPA1B BRCA1 TGFB2 RFC3 MAP2K3 KLF4 FOXO1 CYP1B1 RGS13 XRCC5
S100A11 SERPINE1 TLR4 AREG KCTD12 HIF1A ITPR1 PHLDA3 ATF5 STAT1 ESR1 XDH XBP1 NFKB1 AURKA TFRC BSCL2 RRAS L1CAM SP1 IL2 OSBPL10 DUSP4 INHBA H4C3
TRIB2 ID2 CXCL1 CAV1 NBL1 PMAIP1 RBM17 AMFR STAR CTSL SLC29A1 FZD1 FDFT1 CA12 RUNX3 CYP2A6 SESN1 GSTA1 NEDD9 IFIT1 PRNP TUBB3 EDNRA LHB ANXA4
DCT ANK3 NAB2 LGALS3 S100A10 LMNB1 ASS1 CASP2 ACTA2 PECAM1 SLC1A1 KLF5 STC2 BNIP3 MT1X CEBPA NR4A1 RUNX2 MT1A RAD51C PDPK1 ERBB3 HSPA5 TIMP3 STMN1
HSPD1 TP53INP1 LAMC1 CDC20 GPX2 TXNRD1 RAMP1 GFRA1 ADM TPD52L1 FN1 KLK6 SCD NPPB PLSCR1 TAFA5 CYP3A5 MTUS1 CD59 GRB10 TRAF2 MKI67 DNMT1 TXNIP KRT19
BUB1B FAM234B PTPRZ1 CCNB2 MMP1 TMEM97 CYP2C9 CYP11A1 SFRP2 PAWR XPC PLAT GDF15 CHEK2 IL1RN GPX3 ERCC2 DFFA MX1 DIABLO AR MAOA TSC2 CPE HMGA2
S100A4 ISG20L2 HLA-F CKB PELO NDUFS8 BECN1 NUPR1 CRYAB TEK IL3 ERCC1 G0S2 NFATC4 HRAS NFAT5 TFF1 LIMCH1 MAP7 TRIB3 LGALS1 MCM2 HGF THY1 MAPT
CRABP1 IFI6 PSD3 ATP7A BCAT1 ARHGDIA COL6A3 NR1I2 GOT1 GPX4 CSF1R PHLDA2 MCM10 INA MYOF C3 DAB2 BIK MBP DNAJB1 TIPIN XAF1 CDK4 MYO6 SRPX
ITGB2 BGLAP SLC2A3 IL15 ECI1 IGF1R TIMP2 FABP4 TAGLN TK1 CCNE2 LAMC2 FZD5 DLK1 BST2 FKBP5 SLC1A5 WRN IGSF3 RGS16 TGIF1 COL1A2 POU5F1 HSP90AA1 NOS3
CYP2C8 MMP2 IL6R NES ALDH2 IL1R1 CD52 PKP2 SLC3A2 NRIP1 KPNA2 CXCR6 SULF1 ZNF202 PCOLCE VAV3 CFD MYCN ADA CCL3 RGS4 PRKDC FANCG HDAC4 TRAF4
CTTN PERP TCF7L2 CEBPD GCLM EPCAM EFNA1 CALR RIPK2 EIF3A LGALS8 TGFBR3 MT2A ATP2A2 MUCL1 ZNF552 CFB MAP2 SMAD7 NME1 PPP1R17 SLC46A1 E2F3 ST3GAL1 IL12B
EMP1 CD83 BNIP3L HERPUD1 HLA-G TMEFF1 DBF4 XRCC1 APP TAT TNFRSF1A RARA ANXA2 MT-CO2 SLC25A1 ABCC5 DNMT3B GCLC ADCY1 UGT1A1 CYBB RAC1 SLIT2 BCAR3 HSPA2
SYTL1 ACACA NGF MAP2K1 EMP3 GLDC MAP3K6 SLC2A1 ACO1 BCL2L11 MAP2K2 KEAP1 SLC7A11 CREB1 HNRNPH1 CLDN1 SAT1 CCN2 PER2 NUSAP1 KMT2A BLM IRS1 ECH1 MARCKS
CSF3 PSAT1 CD38 MSH2 EPOR IL18 BAMBI SPON2 PNMA2 LY6E HSD17B4 SLC7A5 SLC5A5 MAP3K5 GAP43 BRCA2 BUB3 CYP2C19 REST METRN COL3A1 ACO2 DNAJA1 FABP5 OLFML3
IER5 CDKN2B CTSH IGFBP7 TUBA4A VLDLR KIF20A DHCR24 NDRG1 TNFRSF10A PLK4 HLA-A SCN3B PDXK MT1G SLC16A6 TIMP1 ENC1 MMP13 PPARA IKBKB FADS2 RGL1 AGT PROCR
GUCY1B1 LMCD1 SRM TFF3 ENPP2 PDE4B KYNU GRIA2 HES1 CREM HMGB2 RPL37 TSC22D3 PLIN2 CRABP2 CTSB HMGCS1 LPAR1 PLTP PTPRC NDC80 MAGEA6 FOXN3 THNSL2 FAM20C
CREB5 MLLT3 KDM4B FTL GEM PSAP ACADVL CPT1A UGT1A6 TH PMEL RASL10A TAC1 LPL MSMO1 CCAR1 SRI GAMT PLK3 DUSP10 MCM6 MFGE8 RND1 ACHE CXCL10
ADCY9 PKIA ROR1 GRB7 FOXC1 BCL3 RELN MGST2 SERPINE2 NUCLEOLIN RUNX1 SLC1A4 PHLDA1 GRIN2B AK4 PAX6 INPP1 MATN2 F2R HMGB1 NRG1 ECHS1 FGF9 ALAS1 FLT1
SLC16A1 SLC31A2 HMGCS2 PDLIM5 BCAT2 PLPP2 KCNMA1 CTH TMEM200A CYP2B6 PRL ALAD FGFR2 GSTA2 SLBP NFYA ARHGEF2 ACVR1C FOXO3 NR1I3 F2 ALCAM ST14 MLLT11 FRMD4A
PRDX2 CYP2D6 WNT4 GADD45G LOX SLIT1 RARB HMGN3 PLP1 OGN ATXN1 NEXN SMOC2 PAK3 ZEB1 MCM7 CLDN4 SLC27A2 HNRNPAB COX6A1 COCH SORBS2 MYL1 MEX3B PIK3R1
CDK6 KDR STAT5A ALOX5AP LBP COA7 SCUBE2 CCL4 HBEGF COMT DMD FKBP1B COX17 CHGA PRKCI SLC12A3 TANK TGFBR2 SFN BMP7 PLEKHF1 CD151 SLC26A2 FAM107B TNFRSF11A
CCNF FCGR2B ERRFI1 MSH6 LDHA CALCA PRKCA GOLGA8A CHIT1 CDC25C NEFM CST3 GSTA3 TFAP2C LTBR SYNJ2 ITGB1 CYFIP2 EFHD1 GULP1 DPYSL3 PDIA4 ABCC6 WEE1 PELI1
EFNB1 SLCO3A1 RBM34 HAND2 MIR150 MYT1 CTPS1 PTK2 KCNG1 BCL6 PRKCZ CYBA GBP1 XRCC6 PPAT ADCY7 HPCAL1 NFE2L1 FADS1 RAD50 PCK2 TGFA SPHK1 UCP1 ADAMTS1
TOP1 EMP2 APOB PAPPA COTL1 DDR1 CDKN2D FNBP1 DLC1 HSDL2 CRHBP RFLNB MAN1A1 NIFK CD36 TGM2 CD9 GAPDH IL16 GARS1 BIN1 ASL FSCN1 CD55 G6PD
HPRT1 ATP7B GPNMB SLC20A1 DUSP5 TRIM26 IL15RA DSC2 MXI1 PAQR8 IGSF11 EFS MDFIC CLDN7 ST3GAL5 IFI16 ANGPTL4 GDNF PPP1R1B COL4A1 SOX18 CDK7 GATA3 STK39 CXCL2
NPPA SESN2 AFP CYP4F3 CSGALNACT1 MYF5 BNC2 HLA-B RGS1 IFI30 CDCA7 ARHGDIB BASP1 H2BC21 BCHE NCOA2 HP RBP1 GRN GJB1 KLF10 HADH NPY SLC2A4 SORBS1
STOM STAT5B SERINC3 AGR2 PIK3R3 DBN1 COL4A2 KAT2B SCNN1A UCHL1 CDKN2C ME1 MOK NDUFA9 ST7 SYNPO2 POLE4 FERMT1 PRR16 PCDH7 NIBAN1 RBPMS SOCS3 FST RET
MCM5 NBN PLN BOK COL12A1 RAC2 CELF2 NCF1 ZP3 TRIM38 SLC2A6 ECE2 SHROOM3 HMBS TPI1 CD8A FANCD2 PCSK5 DST LOXL2 NOCT ATP6V1A ANXA3 CXCL5 HLA-DRA
CEBPZ AIF1L IL27RA IL12A GHR CDC25B ATP1A1 SNHG15 OXTR SIK1 USP18 TPD52 CSRP3 TUBB2B IGFBP1 IGFBP2 PLK2 AIF1 PPIF SORT1 TNFAIP8 GSTA5 HDAC9 TERF2 EPAS1
PDZRN3 ELMO1 TNFSF13B SP110 ATRNL1 HSPB2 QKI DEPDC7 GPR37 HDAC1 NTRK2 MELK H1-0 BHLHE40 GSN SLC1A2 BIRC6 FDXR MAP1B LGALS3BP FAM110B ELF3 NTRK1 DCX NTN4
SELENOP CD14 EFNB3 NXN ZNF544 NR2F1 CYP17A1 TOB1 RBBP4 MGP UCP2 PTGS1 TOR1A SRSF7 MBD4 LAP3 RNF144B PCDH18 NRIP3 WWC1 PIK3CD CAPN6 ARG2 NOX4 BARD1
DNAJB9 NOLC1 LUM CPS1 AKR1C3 NAMPT RPS6KB1 FOSL1 ROCK1 ITGB5 CALB1 SDF2L1 COL5A2 SNAI2 POLA1 TNFRSF19 UGT2B17 LMNA HPGD PPP2R5A PRRC2C GCNT1 CLEC11A ZIC1 SLC40A1
CYP27B1 EIF2AK3 NCOA3 BAG1 PSRC1 UBE2I HHEX NOTCH1 CDH2 ZNF200 INKA2 PTCH1 BIRC7 TK2 SSH3 ETV1 PLLP LFNG RERG IDI1 CYB5A MAPKAPK2 GPER1 LCK HAS2
ADD3 GCH1 MMP14 FGFR1 MVP SLC6A8 SLC25A4 CASP4 TRERF1 BOP1 GASK1B FMOD NAV3 LIMK2 SEPTIN4 PLEKHO1 ESR2 COL13A1 CASP12 GSTA4 GNAS AXL SLC22A4 SYNCRIP PNP
NHERF1 NOL3 ID4 NFE2 ATP5ME BORA MED13L H1-2 HOXA5 HNRNPD HBP1 GRIA3 TPM1 EIF4G3 NELL2 TSPAN4 TMOD1 RFTN1 DCAF4 TMEM243 BAALC NAT2 COL6A1 APOD HMOX2
ALDH1A3 TNFRSF9 PML SQLE SLC2A2 NDUFA13 AP1S2 ADAMTS4 STK17A DNAJC9 RPL21 XPA LYN RPL6 RTN4 SIRT1 TJP1 CCL7 PF4 COX4I1 RCAN1 SPTAN1 G6PC1 SP7 RBM24
CTNND2 CRIM1 VASN GRIK2 PLXNB2 FOXJ2 CASP5 EPYC PPARD UPP1 REL LEF1 TTK FHL2 ATP2B1 BMP5 RAD54B KIF3A REV3L TBC1D4 COL15A1 PLD3 EPHA4 BMPER MAP3K4
PALS2 NPTX2 DRAM1 TENT5C CISH VNN1 CCL20 PDGFRB BLVRB PDE5A ETS2 DUT SDC2 LPIN1 COL14A1 LRIG1 VCL FILIP1L TDRD7 ZNF45 FGF1 GLRB HSPH1 CANX ZNF467
PTX3 TBX3 RORA VOPP1 LPAR2 DGKI GRIN1 CD40 LPCAT1 CDC42EP3 MPZL1 CDC45 FGD4 RHOBTB3 CAMK2G HLA-C MYOG ITGA5 CCNA1 SLC31A1 ETS1 CD40LG PROM1 CAPN1 CA2
PRKCB WT1 SPTBN1 ASPM GLS CYP19A1 LGALS7 MT-ATP6 ADAM19 PRPH PPP1R2 TJP3 TENT5A GAS2 SCN1A ARL4C COLEC12 ADAMTS9 JUNB IGFBP6 KIF23 AOX1 MAF SMAD3 RELT
SLITRK5 RHOA SGCE MAD2L1 COL18A1 PAMR1 TNFRSF10C FGF7 EIF5 FBN1 RAB20 SMPDL3A LYZ PARD3 SULT1A1 PON1 PRICKLE1 FAM107A MAPK7 CD74 GLRX APOE CHUK NFKB2 AVPI1
UBC LITAF CHAC1 VWF ANTXR1 F12 CBR3 MACF1 GPR137B MAPRE1 SOX4 PTPRE ST3GAL6 PROC SLC1A3 DUSP6 CPT2 PSEN1 TNNT2 FTH1 TLR2 SLC47A1 CADPS2 SALL4 ANGPTL2
KIF1A FXYD3 DLL1 TMEM158 PRDX1 FNDC3B ARHGEF3 RELB FBXO32 GAL KIF2C TXN ID1 ACSL1 GRIA1 NTS PFKFB3 CRH IER3 ABLIM1 CD53 F13A1 PLXNA2 CABLES1 H1-10
ADAMTS5 HOPX RARRES2 ARID5B MAP3K1 CENPF PLCB1
